Kinase: MAP4K4 (mitogen-activated protein kinase kinase kinase kinase 4)
Species: Homo sapiens
Database: KEA3, STRING.bind library
Content: physical partners from STRING

Interacting proteins (21):
CHUK LNX1 RAP2A TRAF5 ARF3 RNF151 PTK2B TRAF2 PDZRN4 TRAF7 SLC9A1 TNIK MAP3K1 TRAF4 TRAF1 TRAF3 TRAF6 RAP2B RNF41 PDZRN3 STRN4
